Organism: Mus musculus
Source: CellMarker 2.0
Tissue: Heart
Condition: normal

Marker genes (4):
- Acta2 (actin alpha 2, smooth muscle, aorta): experiment (PMID 32972203)
- αSMA: experiment (PMID 32972203)
- Ckap4 (cytoskeleton-associated protein 4): experiment (PMID 30912746)
- Postn (periostin, osteoblast specific factor): experiment (PMID 32972203, 35113653)

Cell type: Activated fibroblast, Heart
Papers: Single-cell expression profiling reveals dynamic flux of cardiac stromal, vascular and immune cells in health and injury. eLife 2019 (PMID 30912746) | Single-Cell RNA Sequencing Analysis Reveals a Crucial Role for CTHRC1 (Collagen Triple Helix Repeat Containing 1) Cardiac Fibroblasts After Myocardial Infarction. Circulation 2020 (PMID 32972203) | Patient-Specific TBX5-G125R Variant Induces Profound Transcriptional Deregulation and Atrial Dysfunction. Circulation 2022 (PMID 35113653)
